Organism: Homo sapiens
Source: DSigDB
Evidence: ChEMBL activity

Targets (3):
- CYP2C19 (cytochrome P450 family 2 subfamily C member 19): AC50 630.96 nM; Potency 631.0 nM
- CYP2C9 (cytochrome P450 family 2 subfamily C member 9): AC50 10000.0 nM; Potency 10000.0 nM
- HPGD (15-hydroxyprostaglandin dehydrogenase): Potency 28183.8 nM

Compound: Tarenflurbil
